protein-arginine N-methyltransferase activity
Macaca mulatta, Gene Ontology annotations

Catalysis of the reaction: S-adenosyl-L-methionine + (protein)-arginine = S-adenosyl-L-homocysteine + (protein)-N-methyl-arginine.

Identifier: GO:0016274
Synonyms: PRMT activity
Parent terms: is a protein methyltransferase activity; is a arginine N-methyltransferase activity
Child terms with annotated genes: protein-arginine omega-N monomethyltransferase activity (5); protein-arginine omega-N asymmetric methyltransferase activity (8); protein-arginine omega-N symmetric methyltransferase activity (4); histone H3R17 methyltransferase activity (2); histone H4R3 methyltransferase activity (5); histone H3R2 methyltransferase activity (2); histone H2AR3 methyltransferase activity (1)
Aspect: molecular function
Evidence codes: IBA biological aspect of ancestor; IEA electronic annotation

Genes annotated directly (5):
- PRMT2 (protein arginine methyltransferase 2): enables, IEA; IBA
- PRMT3 (protein arginine methyltransferase 3): enables, IEA; IBA
- PRMT6 (protein arginine methyltransferase 6): enables, IBA; IEA
- PRMT7 (protein arginine methyltransferase 7): enables, IEA; IBA
- PRMT9 (protein arginine methyltransferase 9): enables, IBA; IEA

Genes annotated directly: enables, IEA (6):
- FBXO11 (F-box protein 11)
- PRMT8 (protein arginine methyltransferase 8)
- PRMT1 (protein arginine methyltransferase 1)
- CARM1 (coactivator associated arginine methyltransferase 1)
- A0A1D5RB22
- PRMT5 (protein arginine methyltransferase 5)

Further genes annotated to more specific terms (2):
- METTL23 (methyltransferase like 23)
- NDUFAF7 (NADH:ubiquinone oxidoreductase complex assembly factor 7)
